Organism: Rattus norvegicus
Source: Alliance of Genome Resources disease annotations
Evidence codes: IEA electronic annotation

Associated genes (9):
- C3 (complement C3): marker via orthology, IEA based on C3 (Hsa)
- Clu (clusterin): marker via orthology, IEA based on CLU (Hsa)
- Col8a2 (collagen type VIII alpha 2 chain): implicated via orthology, IEA based on COL8A2 (Hsa), Col8a2 (Mmu)
- Cdkn1a (cyclin-dependent kinase inhibitor 1A): marker via orthology, IEA based on CDKN1A (Hsa)
- Zeb1 (zinc finger E-box binding homeobox 1): implicated via orthology, IEA based on ZEB1 (Hsa)
- Loxhd1 (lipoxygenase homology PLAT domains 1): implicated via orthology, IEA based on LOXHD1 (Hsa)
- Slc4a11 (solute carrier family 4 member 11): implicated via orthology, IEA based on SLC4A11 (Hsa)
- Agbl1 (AGBL carboxypeptidase 1): implicated via orthology, IEA based on AGBL1 (Hsa)
- Tcf4 (transcription factor 4): implicated via orthology, IEA based on TCF4 (Hsa)

Disease: Fuchs' endothelial dystrophy
A corneal dystrophy characterized by accumulation of focal outgrowths (guttae) and thickening of Descemet's membrane, leading to corneal edema and loss of vision.
Identifier: DOID:11555
Synonyms: FCED; Fuch's endothelial dystrophy; Fuch endothelial dystrophy; Fuchs atrophy; Fuchs corneal dystrophy; Fuchs dystrophy
Parent terms: is a corneal endothelial dystrophy
